Regulator: Dnmt1 (DNA methyltransferase 1)
Species: Mus musculus
Database: RegNetwork

Targets (54):
Ahcy, Ahcyl1, Ahcyl2, Amd1, Apc, Birc5, Bub1b, Cdh1, Cdkn1a, Cdt1, Chek1, Cul3, Dmap1, Dnmt1, Dnmt3a, Dnmt3l, Ezh2, Fbn1, Fen1, Foxp3, H3c10, H3c11, H3c7, H3c8, H3f3a,
Hdac1, Hdac2, Hesx1, Igf2r, Kcnq1ot1, Lig1, Mat1a, Mat2a, Mat2b, Mcm2, Mcm3, Mcm4, Mcm6, Mcm7, Msh6, Parp1, Pcna, Pla2g2a, Pold1, Rb1, Rela, Rrm1, Sox17, Tcf3, Tox3,
Trim28, Ubc, Uhrf1, Zbtb16
